Organism: Homo sapiens
Source: Harmonizome dataset TISSUES Text-mining Tissue Protein Expression Evidence Scores
Set type: tissue
Association: protein-tissue associations from automated text-mining of biomedical literature
Measurement: association by text-mining

Genes (95):
- AFP (alpha fetoprotein)
- IGF1 (insulin like growth factor 1)
- IGFBP1 (insulin like growth factor binding protein 1)
- IGFBP3 (insulin like growth factor binding protein 3)
- SERPINA6 (serpin family A member 6)
- ALB (albumin)
- PRL (prolactin)
- B2M (beta-2-microglobulin)
- CSH2 (chorionic somatomammotropin hormone 2)
- INS (insulin)
- IGF2 (insulin like growth factor 2)
- CSH1 (chorionic somatomammotropin hormone 1)
- TF (transferrin)
- ECM2 (extracellular matrix protein 2)
- SNRNP40 (small nuclear ribonucleoprotein U5 subunit 40)
- COQ7 (coenzyme Q7, hydroxylase)
- PSG8 (pregnancy specific beta-1-glycoprotein 8)
- FTL (ferritin light chain)
- RARRES1 (retinoic acid receptor responder 1)
- FTH1 (ferritin heavy chain 1)
- ENHO (energy homeostasis associated)
- LGALS1 (galectin 1)
- NUF2 (NUF2 component of NDC80 kinetochore complex)
- QSOX1 (quiescin sulfhydryl oxidase 1)
- PTH (parathyroid hormone)
- SERPINA7 (serpin family A member 7)
- M6PR (mannose-6-phosphate receptor, cation dependent)
- CDS2 (CDP-diacylglycerol synthase 2)
- TTR (transthyretin)
- LGALS13 (galectin 13)
- YBX3 (Y-box binding protein 3)
- TNFSF12 (TNF superfamily member 12)
- CP (ceruloplasmin)
- IGFBP2 (insulin like growth factor binding protein 2)
- CWC15 (CWC15 spliceosome associated protein)
- HPR (haptoglobin-related protein)
- FAM20C (FAM20C golgi associated secretory pathway kinase)
- PI3 (peptidase inhibitor 3)
- CD79A (CD79a molecule)
- IFI30 (IFI30 lysosomal thiol reductase)
- MACF1 (microtubule actin crosslinking factor 1)
- GHR (growth hormone receptor)
- PGF (placental growth factor)
- POMC (proopiomelanocortin)
- NPW (neuropeptide W)
- SLC11A2 (solute carrier family 11 member 2)
- KNL1 (kinetochore scaffold 1)
- CST3 (cystatin C)
- HPX (hemopexin)
- ADAM15 (ADAM metallopeptidase domain 15)
- AMPD2 (adenosine monophosphate deaminase 2)
- ANG (angiogenin)
- AHSG (alpha 2-HS glycoprotein)
- DST (dystonin)
- SLC46A1 (solute carrier family 46 member 1)
- SNHG12 (small nucleolar RNA host gene 12)
- SLC26A2 (solute carrier family 26 member 2)
- A2M (alpha-2-macroglobulin)
- GAST (gastrin)
- TGFA (transforming growth factor alpha)
- ZNF77 (zinc finger protein 77)
- HP (haptoglobin)
- LEP (leptin)
- ALPG (alkaline phosphatase, germ cell)
- ALPL (alkaline phosphatase, biomineralization associated)
- ALPP (alkaline phosphatase, placental)
- TRH (thyrotropin releasing hormone)
- HEPH (hephaestin)
- SEMA6C (semaphorin 6C)
- CYP7A1 (cytochrome P450 family 7 subfamily A member 1)
- HSPE1 (heat shock protein family E (Hsp10) member 1)
- DBT (dihydrolipoamide branched chain transacylase E2)
- KCNK2 (potassium two pore domain channel subfamily K member 2)
- BTNL2 (butyrophilin like 2)
- RRAS (RAS related)
- ACVR2A (activin A receptor type 2A)
- GHRH (growth hormone releasing hormone)
- SLC6A6 (solute carrier family 6 member 6)
- IFNA21 (interferon alpha 21)
- CLEC3B (C-type lectin domain family 3 member B)
- IFITM2 (interferon induced transmembrane protein 2)
- SOX1 (SRY-box transcription factor 1)
- SLC30A1 (solute carrier family 30 member 1)
- S100A12 (S100 calcium binding protein A12)
- IFNA17 (interferon alpha 17)
- AKR1C1 (aldo-keto reductase family 1 member C1)
- HSF4 (heat shock transcription factor 4)
- TNFRSF12A (TNF receptor superfamily member 12A)
- BGLAP (bone gamma-carboxyglutamate protein)
- S100A9 (S100 calcium binding protein A9)
- CTSC (cathepsin C)
- IL6 (interleukin 6)
- FST (follistatin)
- SERPINA2 (serpin family A member 2 (gene/pseudogene))
- CGA (glycoprotein hormones, alpha polypeptide)

Gene list: fetal serum
